Organism: Homo sapiens
Source: miEAA, miRPathDB GO Biological process mature

microRNAs (15):
hsa-miR-1-3p, hsa-miR-1181, hsa-miR-125b-5p, hsa-miR-133a-3p, hsa-miR-133b, hsa-miR-146a-5p, hsa-miR-155-5p, hsa-miR-200a-3p, hsa-miR-205-5p, hsa-miR-22-3p, hsa-miR-30a-5p, hsa-miR-324-3p, hsa-miR-34a-5p, hsa-miR-451a, hsa-miR-574-3p

microRNA set: cell activation involved in immune response
